# trp-2

Organism: Caenorhabditis elegans
Source: WormEnrichr library PPI Hubs BioGRID 2018
Set type: interaction partners of the named gene

Genes (9):
- ahcy-1 (Adenosylhomocysteinase)
- atn-1 (Alpha-actinin, sarcomeric)
- C06A6.2 (MADF domain-containing protein;WH2 domain-containing protein)
- chc-1 (putative clathrin heavy chain 1)
- let-92 (Serine/threonine-protein phosphatase 2A catalytic subunit)
- sec-8 (Exocyst complex component 4)
- snx-6 (PX domain-containing protein;Sorting nexin/Vps5-like C-terminal domain-containing protein)
- vps-39 (CNH domain-containing protein;Vacuolar protein sorting-associated protein 39 homolog)
- Y77E11A.7 (Dynein heavy chain;Dynein heavy chain 1, axonemal;PHD finger protein 10;SET domain-containing protein)
